Transcription factor: ZNF324 (zinc finger protein 324)
Species: Homo sapiens
Database: ChEA3 tissue library, hematopoietic
Content: genes co-expressed with the factor in samples of this tissue

Co-expressed genes (300):
RIBC1, MRGPRE, RP11-185O21.1, CTC-370J7.1, MUS81, ZNF446, DENND2D, RP11-553D4.2, NEK11, RP11-66B24.3, FABP4, UBQLNL, RP11-697H9.5, PSG7, MIPEPP1, COX6CP12, WDR24, EFNA1, ACKR5, GPIHBP1, FZD1, RPS10P28, CCL14, RP11-60E8.4, NHS,
CTB-20D2.1, CYTH2, UBP1, BSNDP2, CD5, DUSP8P5, ACR, COQ10BP2, ATP5MC2P3, RP11-548N1.1, PDE8A, GABARAPL1, MAPK8IP1, ACTN1, DNAI2, MADCAM1, ABHD6, IFNA20P, ZIM2, MATCAP2, LA16C-60G3.7, CCDC169-SOHLH2, RP4-738P11.4, IFNA11P, TSPAN12,
EIF5, WSCD2, ARHGAP26, PSG1, RP11-807C20.2, KLHL17, DNASE1L3, RP11-256K9.1, PYY, CDRT15, NR2F2, SORL1, CDRT15P1, MRPS31P2, RP11-299L17.1, GYG2, RP11-822E23.3, RP11-697N18.1, CSTF2T, CDRT15L2, CTC-280C13.1, KRT18P3, PHF2, TUT1, PPP1R35,
HECW2, RP11-361M10.4, ATP13A1, AL034550.1, KMT2E, TRBV5-1, CYCSP30, HSD17B3, RP11-397G5.2, AMIGO1, KRT18P49, LLPHP1, CTD-2538A21.1, MLF2, PRPF6, TVP23BP2, AC019185.2, NPHP4, OXCT2P1, RP11-116K4.1, AKR1B1P1, DDX27, EIF3EP1, PTPRN2, DOK6,
SLC3A2, COQ9, SHANK3, RP4-673D20.6, KRT90P, ZNF668, RHEBP3, MAP2K6, RP11-161N3.3, BTNL9, SUMO2P16, HBEGF, GOLT1A, ZNF469, LHX4, CCDC22, RP11-2C24.9, NLK, ARAF, CEP95, FBXO25, DUSP6, RPS8, STIP1P3, CTC-512J14.1,
IMPDH1P10, SPHAR, RP11-290L7.3, CCL11, CCDC152, SLC39A1, PIGCP1, PPP1R8P1, FHL5, ATP5MC1P5, C22orf42, GTF2IP4, CFAP184, AC092066.6, RPL7AP12, EEIG1, RASSF5, ABTB1, OR5BT1P, TRAPPC14, PSMA2P3, ARHGEF3, ARMH2, ARRDC4, RPL21P44,
EIF4H, HNRNPA3P7, RP11-277B15.1, AGGF1P5, BTF3L4P3, CBX8, ABCF1, DUSP7, CYP4Z1, SYNGAP1, FIG4, PHF1, DPP7, TMEM88, MFAP3L, RP11-25P11.2, SVOPL, AOC3, GLULP5, RTL6, BTBD18, RP11-131O15.2, TFE3, RANBP3, TOMM40L,
NUDT19P5, SLC27A4, ANAPC2, FAM167B, AC018804.6, RPL19, PGM1, NOTCH2P1, SUB1P2, PALMD, PES1P2, MAF1, RBM15, RP3-445O10.1, RP11-458F8.1, MAPK7, TRAF7, TAB1, AC004980.8, CCAR2, EDC4, SPDYE17, PPAN-P2RY11, AC255361.1, UPF1,
DCAF15, TEAD4, ADPRH, PLPP3, RPL39P26, TMEM102, USP20, AP3D1, FGD3, KIAA0753, GRK6, RPL39P40, NR2F1, FRMD8, WASH5P, SOHLH2, ATF7, SPTLC1P1, GGACT, VWA5A, KCNJ5-AS1, COMMD5, JUND, DENND4B, STRN4,
CHPF2, SH3BP5L, DUX4L45, CPSF1, TAOK2, DCLRE1B, ARFGAP1, HERC2P2, RP11-343C2.11, RPL35AP, NEURL4, RALY, AC012314.1, AC012314.2, AC012314.3, AC012314.4, AC012314.5, AC012314.6, ABHD16A, MGAT4B, CYP27A1, CFAP206, ARHGAP23P1, EXOC4, NDOR1,
UBE2Q2P10, RPL23AP55, FOXO4, CEP250, SNX9, RP11-524O24.2, SLC75A1, SSH3, RP11-1280N14.3, HNRNPA1P41, RP11-21M7.2, TET3, BLTP2, RAP1GAP2, NOP9, CDK16, CCL23, QSOX1, ZNF646, CLDN5, ZACN, EXOC6B, SNRPGP3, DUS3L, RP5-837I24.5,
RPL7A, AKT1, ZNF787, TELO2, TRBJ2-6, DUSP8, RP4-682E18.1, CTTNBP2, RPS7P12, DESI2, ZNF598, CIRBP, SND1, ICAM3, TFEC, INO80E, ARHGEF2, UQCC2, GMDS, TMEM123, CLSTN1, BMP2, ZNF223, APH1A, C8orf89
